Hesx1 (homeobox gene expressed in ES cells)
Mus musculus, DoRothEA, low-confidence levels D and E

Confidence scale: A (highest, curated) to E (lowest, predicted from motifs or co-expression)

Confidence E, positive mode of regulation (363):
1110004F10Rik, 1700001O22Rik, 9330159F19Rik, Abhd16b, Acad10, Acad12, Adam17, Adarb2, Adh4, Adipoq, Aifm2, Aimp1, Akr1b1, Aldh1a3, Alg3, Anapc15, Anapc15-ps, Anxa10, Apip, Arhgap22, Arl16, Asb12, Ascc1, Atp6v0a4, Atp9b,
Bcas3, Bloc1s5, Bmp2k, Brinp2, Btbd3, Ca14, Cacnb2, Ccdc14, Cct8, Cdh18, Cdhr1, Cenpi, Cep350, Cfap65, Cfap91, Chd2, Chd3, Chrd, Chrm5, Chrna2, Ciz1, Clcn5, Cngb3, Cnot1, Cped1,
Cpq, Csnk1g3, Ctxn3, Cxcl11, Cyb5a, Cybc1, Cyfip2, Cyp4x1, Dand5, Ddhd1, Ddr1, Ddx3y, Defb15, Defb22, Defb34, Dexi, Dhx33, Dlg2, Dntt, Dnttip2, Dock10, Dpp10, Dytn, Edaradd, Egln1,
Eif3h, Elp1, Erc2, Ermap, Exoc4, Eya2, Fam13a, Fam174c, Fbxo25, Fer, Fkbp2, Foxred2, Frmpd3, Fto, Fut10, Fyn, Gal3st1, Galnt14, Galnt16, Galnt7, Gapdhs, Gas7, Gask1a, Gda, Gip,
Gjd4, Gng8, Golm1, Gpam, Gpbp1, Gpr137, Gramd2b, Grap2, Greb1, Grk6, Grwd1, Gstk1, H3c15, Hand2, Hdac9, Hectd4, Heg1, Heph, Hey2, Hgs, Higd1c, Hspa9, Il19, Iqsec1, Itfg2,
Ivd, Kank1, Kcnj13, Kcnt2, Kctd6, Kif21a, Kif5b, Kl, Klhl14, Klhl20, Krt2, Krt80, Krtap1-5, Lancl2, Ldah, Limk2, Lix1, Lrrc17, Lrrc23, Map3k8, Map7, Med12l, Med23, Med8, Meox1,
Mest, Mettl13, Mga, Mgat4c, Mgst1, Mid2, Mideas, Miga2, Mitf, Mlkl, Mllt6, Mon2, Morc4, Mpped2, Mrpl51, Mrps15, Ms4a14, Msantd4, Mtdh, Muc15, Mutyh, Myb, Myo3b, Myocd, Myom3,
Naif1, Napg, Nbea, Ncapd2, Nccrp1, Nck2, Nfia, Nfxl1, Nid2, Nkain1, Nkain4, Nmrk1, Noazfp, Npas2, Npas4, Nrip2, Nsun4, Ntrk2, Oaz3, Ogdh, Oprm1, Or10x1, Or10x4, Or1d2, Or2b6,
Or2h1, Or2h1b, Or2h2b, Or2h2c, Or2w1, Or2w1b, Or5b12, Or5b12b, Or5m9, Or5m9b, Or7a36, Or7a38, Or7a40, Or7a42, Oscp1, Ostf1, Ovol1, P2rx6, Palb2, Parp11, Pcx, Pcyt1b, Pde4c, Pdgfc, Pepd,
Phtf1, Pias4, Pik3c2a, Pkhd1, Pkm, Plagl1, Plekha5, Pou2f1, Ppp4r1, Prelid3a, Prex2, Prmt8, Prpf6, Prr27, Prss1, Prss2, Prss3, Psat1, Psmb6, Psme3, Ptdss1, Ptpn12, Qtrt2, Rab27a, Rab3gap1,
Rab4b, Rabgap1l, Raet1d, Raet1e, Ranbp9, Rcan1, Rdh13, Reck, Rex1bd, Rgmb, Rho, Rin2, Rnf149, Rpl21, Sall4, Samd10, Samd7, Scimp, Scn1a, Scn4b, Sec14l1, Sec16b, Sec23ip, Sec62, Sel1l,
Sh3glb2, Sh3tc2, Shroom3, Siah3, Slc17a1, Slc22a1, Slc24a5, Slc25a25, Slc35a1, Slc35f4, Slc46a3, Slc7a13, Slc7a9, Smg6, Smtnl2, Spast, Spdya, Srp54a, Srp54b, Srp54c, Stambp, Stard13, Stk10, Ston2, Syk,
Syne1, Syt16, Szt2, Taar2, Tbc1d10a, Tbc1d4, Tcf4, Tekt3, Tex101, Thsd7a, Thsd7b, Thtpa, Tigd2, Tiprl, Tlcd4, Tle4, Tm9sf1, Tmco5a, Tmem126a, Tmem131l, Tmem45b, Tmem69, Tmem86a, Toe1, Tomm70a,
Trappc6b, Triqk, Trpv3, Try10, Try4, Try5, Ttll12, Txnrd1, Ugt2a3, Unc13b, Usp11, Usp4, Usp40, Usp9y, Uty, Vezt, Vps53, Vps54, Vwa3a, Vwc2, Wdr27, Wipf2, Xpo5, Yif1b, Yme1l1,
Zbtb14, Zfhx3, Zfp1, Zfp142, Zfp382, Zfp64, Zfp652, Zfp78, Zfp853, Zg16, Zmpste24, Znhit3, Zscan26
